# regulation of microtubule-based movement (GO:0060632)

Organism: Mus musculus
Source: miEAA, GO Annotations indirect mature

microRNAs (4):
mmu-miR-9-5p, mmu-miR-136-5p, mmu-miR-7b-5p, mmu-miR-132-3p
